# NONMMUG020075

Organism: Mus musculus
Source: miEAA, NPInter mature

microRNAs (9):
mmu-miR-876-5p, mmu-miR-326-3p, mmu-miR-10b-5p, mmu-miR-140-5p, mmu-miR-7a-5p, mmu-miR-339-5p, mmu-miR-331-3p, mmu-miR-486a-5p, mmu-miR-7b-5p
